# MDA-MB-435

Organism: Homo sapiens
Source: Harmonizome dataset Klijn et al., Nat. Biotechnol., 2015 Cell Line Gene Expression Profiles
Set type: cell line
Association: gene-cell line associations by differential expression of gene across cell lines
Measurement: gene expression by RNA-seq

Was originally considered to be a breast cancer cell line but has since been identified as a melanoma cell line. (Experimental Factor Ontology, EFO_0001213)

High expression (823):
SNX1, TMEM102, KHDRBS3, LPCAT2, SUN2, FAM86DP, UBL7, SAAL1, HPS5, TCTA, MGLL, ARMC5, CYB561D2, PRR7-AS1, URM1, RANGAP1, TRIOBP, POLR2C, LOC100132272, CEP63, CARD19, STK11IP, TNC, ANAPC13, MIMS1,
GAL3ST4, APOBEC3B, OVCA2, SHPK, B3GNT7, SLC26A2, TIMMDC1, TOMM22, GGA1, SEMA6B, ARHGAP31, FLJ42351, TFAP2C, MYBBP1A, SNAPC2, MVB12A, ZBTB9, PHLDA2, KIF3C, PIK3R4, COPG2, ZC3HC1, POLDIP3, ABCD1, SERGEF,
CHPF, KANK1, LBX2, ATP13A2, CEP41, UGGT1, OGFOD1, BBS12, APOBEC3A, SHQ1, EOGT, PHETA2, RNF167, SNED1, DPH1, MICOS13, TMX4, ACP5, SLC4A3, TSPO, CD109, GPR137, TMEM45A, BFSP1, TMEM17,
USB1, PEX16, GPANK1, ANKRD54, P2RX6, NUBP1, RAB11B-AS1, SYNM, ABR, GUCD1, ACOT7, CDC37, HLA-DMA, BBX, TMEM115, MAFF, HSD11B1L, ROPN1L, SIRT6, PLK1, SKIC2, BAG3, LOC399900, ITGB5, WDR81,
CTSZ, ADGRG1, FKBP1A, PITPNA, ABHD6, TBC1D23, DENND2B, SNORD84, SLC67A1-AS, EXOSC4, SLC24A1, PLD2, ARHGAP1, RNF125, LOC145783, UBASH3B, TMEM109, FMNL2, PIMREG, PDP1, INCA1, RAB43, PRKCSH, CIAPIN1, MIP,
MIEF1, TOMM70, CEP97, TSR1, ITGA9, SPIN2A, AP1M1, LOC440028, ENO1-AS1, EIF4A1, VPS53, INPP5K, ATR, VPS26C, LNP1, ATOSB, NPAS2, SPIN2B, OPHN1, TP53I11, DPYSL2, CCNO, ARL6IP5, PLP2, ZNF575,
TSGA13, RSPH9, SLCO4A1-AS1, TMEM131, LBX2-AS1, NOL6, SMPD1, CCDC50, NIPAL3, NAGA, MORF4L2-AS1, FXR2, GXYLT2, CDIPT, AMOTL1, PICK1, CCDC22, SFXN3, MT1F, PLPPR2, ELOF1, SENP3-EIF4A1, AIF1L, PRPF19, KATNB1,
FAM168A, DNAJC13, PCDHGA12, KIFC3, POLR2F, ANKRD42, SYTL2, STAMBP, COPG1, STK10, CAMTA2, GLB1L, CILK1, DMAC1, CSTF2, EXT2, STX4, APOBEC3D, MYO1C, DPM2, PREP, KRABD4, PCDHGB4, ABHD14B, CTNS,
MIR1181, APBB1, TNFRSF21, ACVR2B-AS1, PCDHGA7, ADGRE5, LINC01816, IFT46, PCDHGC3, PEX6, CCDC102A, CRIPT, RNMT, SYNJ1, GOT2, PRR7, SUCLG2, PRR4, CHN1, PCDHGB1, BIN1, LOC401010, SAMM50, HLA-DMB, PCDHGB5,
ETV5, SDHAF2, EDEM2, SECTM1, CLDND2, POLR3H, PCDHGB3, USE1, SLC25A26, PCDHGA8, GMPR, WWTR1, PCDHGA6, PCDHGC4, TMEM256-PLSCR3, MPV17, PCDHGA5, VAMP5, C22orf46P, CMTM7, PCDHGA1, TRPV2, TWF2, PCDHGA10, TIAM1,
TMEM209, NFIC, PCDHGA3, RAB11B, BBS2, PLOD1, PCDHGC5, SKIC8, SNX10, SLC35B2, ABCB9, XYLB, DERL2, PCDHGB7, PCDHGB6, PCDHGA9, CCDC15, NLGN2, PCDHGA2, PCDHGA4, TBC1D16, ARHGEF37, SPRED2, PCDHGB2, BAIAP2L2,
TRMT2B, PRPF8, TRPM2, NFATC2, PARVB, RRAGA, CNPPD1, POLR1B, HMG20B, SEC61A1, KCNN4, MLLT1, MEIG1, PCDHGA11, ZZEF1, MRPS18A, SPRY2, CATIP, KDELR3, MATN1, PLSCR3, TGFB1I1, CIBAR1, ZBTB11-AS1, SIK2,
PYGB, GINS3, MPDU1, NCDN, CPPED1, CD74, RPGR, CBX6, SERPINE2, KLHDC10, COMMD4, LINC01134, DHRS11, MIR658, TSLIG3A, TAB3, HM13, FKBP1A-SDCBP2, CD2BP2, RCCD1, MT1E, CSRP1, KLHL21, CARS1, VKORC1,
PLOD3, PLXNB3, CHST6, RTL8B, CBR3, LOC100506544, CIP2A, CRYBG3, SURF4, TOR1B, URB1, MSRA, RCN3, ELP5, RRP12, SLC25A14, MATN1-AS1, HAUS6, ZFP64, MAP3K6, RELL1, IKBKG, FRMD4A, SRR, PITPNA-AS1,
TIPARP, LYPD1, TMEM138, SYS1, ZCCHC17, RTL8C, USP27X-DT, GULP1, WDR46, EML2-AS1, INPP5F, MIER2, HMGXB3, L3MBTL2, ARL2-SNX15, CCNB2, PELI3, TTF1, LOC646778, SHBG, CTNNBIP1, PTRH1, TRIM2, ZPR1, DNAJB2,
CPNE2, TMEM184B, RTL8A, FARSA, SLC9A7, ST20-AS1, NUP214, CMSS1, TFAP2E, SLC38A7, IL12RB2, APEX2, PSME3IP1, ALAD, TRAPPC12, WWP2, SYNE3, PDXP, LINC00673, PRNP, PDZD11, RNY5, LOC100507554, JOSD1, NFIX,
LONRF3, KIF1C, SH3KBP1, BCL6B, ARF4, C1QBP, LAMP2, SEZ6L2, EHBP1, ABHD2, TIMM8A, DPP9-AS1, ZNF689, MICAL3, MRI1, NIBAN2, GALK2, ITPRIPL2, COL5A3, LDLRAD3, MRAS, CIAO1, DPP9, KLF9, ROBO3,
GRIN2D, CDK5, PRKCD, MYO5A, CFAP20, GLUD2, GSN, UTP14A, GPR39, PARN, ZBTB4, MMADHC, TNRC6B, TCF12, GPR62, CHSY1, MIR1281, ABCA15P, CYB5R3, DAG1, GMPPA, IQSEC2, MFSD12, FAM32A, FGFRL1,
CHM, ZCCHC24, DPM1, PCOTH, FRMD3, TUBB4A, DLGAP4, DOCK7, FAM167B, C16orf86, RNF25, THOC5, TEKTIP1, HPCAL1, KAT2B, PFDN6, MRPL17, PPM1F, SYTL4, RRP7BP, S1PR2, ROCK2, SLC27A1, SLC35A2, SNRPB2,
ANKFY1, TRIM9, SCLY, SLC52A2, PCBP4, OSBP2, CD59, ETFB, DNTTIP1, PIK3C3, UBALD2, EP300, ROM1, ZNF654, TMF1, CLASP1, RAB7A, ACOT8, B3GAT3, C16orf95, SHCBP1, SNX30, DIRAS1, MIR4435-2HG, C1QTNF9B,
TFR2, SCAMP4, UBL5, EMILIN1, GTPBP1, SLC39A3, TMEM229B, CSPG4, BST1, PHF23, APOBEC3C, ARL2, SNTA1, DBNL, OSBPL5, PTPA, SVIL, ZFPL1, PARVA, DAXX, UBTD1, NES, PTPN18, ARHGAP12, ZNF414,
GNRH2, HLA-L, ST6GALNAC2, BACE1-AS, SNU13, LOC100132215, MIR611, FANCB, TVP23A, WDR45, TBC1D25, LRATD2, MVP, HJURP, ARHGEF9, NUP93, STK4-DT, BCAN, MAGIX, ABCA1, AMIGO1, RRBP1, TIPARP-AS1, TTC23, RNASEK-C17orf49,
CSNK2A2, CBR1, RARS1, GTSE1-DT, PMM1, BTD, ARL2BP, ASPHD1, LOC100289361, APC2, TPX2, ZNF319, CLMN, NUP88, BAG6, MELTF, PRPF6, LOC100133286, CGAS, PAGR1, RAB27A, CBR3-AS1, TFB2M, ODAD3, PACSIN2,
ACOX2, SEC14L2, FAM86FP, PIP5K1C, MOSPD3, RCAN1, LOC407835, C11orf24, RFTN2, NATD1, CTDNEP1, MIR4754, RAB3IL1, OGFRP1, STON1-GTF2A1L, LIMD1-AS1, UBE2H, AFAP1L1, SPATA9, GNE, PRKAG1, SUV39H1, ZNF462, DNAAF8, LOC728715,
SLCO4A1, PEX26, WDR13, ZNF622, AMOT, LGALS1, NOTCH4, IP6K1, HIVEP3, ZNF827, STON1, NUP35, TP53, PABIR3, KPNA1, MELTF-AS1, ITPKB, STKLD1, SMYD4, CSGALNACT1, TMC7, TIAM2, AKAP6, RGP1, ISY1-RAB43,
ZNG1E, RNASEK, NUDT8, AKT1S1, PRSS23, APOBEC3F, LIMD1, PCOLCE-AS1, ZC3H7B, GNL3L, SAMD10, TOLLIP-DT, EIF3G, FNTB, CSRP2, DUS3L, GSS, STOML1, PCOLCE, VPS37B, RNF113A, TRAM2, IL17RC, MED31, MYLK4,
MTHFS, NUDT21, GEMIN6, SNORA23, ORAI1, DHRS1, OBSL1, RNF111, EIF6, POLR2A, LINC02878, ARSD, DNAH2, TMEM67, SMG6, ATP6V1E1, STAT5A, ITM2C, EIF3L, BTBD3, SH3BP1, LOC100286925, HLA-E, LINC01278, FZD4,
BIN3, PKIG, NIBAN1, COPB2, HASPIN, TEX264, SMARCB1, RIN1, AGPAT1, ATG9A, APMAP, KAZALD1, CA5B, STARD13, GHDC, CHCHD5, RMDN1, RAB36, TRMO, BFAR, NRBP2, CITED1, SETD9, BTN2A2, RNF20,
TIMM10B, PAFAH1B1, BACE1, SDC3, RPUSD3, PPP2R3A, XKR9, TFPT, DYNLRB1, TRIP12, AP5S1, CYP27A1, PLCB1, PRC1, ST20-MTHFS, MAP3K11, MYH15, MLF2, RRP7A, PIGB, UBXN6, GPAT3, PHYH, PTS, OAF,
VDR, SELENON, ABTB2, ARL6, FYRD1, ETV1, BRME1, OSBPL10, USP27X, SWI5, MIA-RAB4B, BABAM1, IL17RA, CD27, SHISA4, TTC41P, DYNLL1, TMTC2, ZNF385A, MANBAL, LOC143666, DENND5A, SPATA2, HCCS, NCBP2,
SEPSECS-DT, CENPB, ENG, TOR1A, PEX12, WFDC3, FBXO32, EXOSC3, GNL1, TICAM1, DNAL4, CHST3, PTGFRN, TPT1-AS1, PFKP, RIOX2, ARHGEF6, GABPA, TRIM35, TSC22D1, HLA-H, PODNL1, POLA2, ZC3H7A, SMIM29,
INO80E, MOCS3, C8orf82, CD99L2, GYG1, XRCC6, PPP1R11, ARMC9, DCPS, GPM6B, SMIM7, OARD1, FITM2, MT2A, LOC727896, FRMD5, CRK, RENBP, MEIS3, ATG3, INE2, TRIM47, MAN1B1-DT, BACE2, TACR2,
GSEC, DHX36, C20orf144, AP1S2, MSMP, SLC1A4, SPMIP4, CERCAM, UBE2F-SCLY, ST3GAL4, NXPE3, ANKEF1, MEA1, WIPF1, MOSMO, GBE1, ENTPD6, CPLANE2, ST3GAL5, ITPK1, HK1, CCDC137, MIR4746

Low expression (751):
TOX4, ATXN7L3, PRDX1, RPS6KB1, FAM120B, CCDC43, SLC60A1, VCPKMT, GPHRA, UBE2D2, MMACHC, CDC25C, ALDH5A1, HDAC3, KLRA1P, CCDC163, JDP2, FTL, TRIAP1, KLLN, DMTF1, MAPKAPK5-AS1, MIR3064, NEK3, KHDRBS1,
C4orf36, CEP95, LSM14A, DDX5, CCDC88C, MBTD1, NSUN5P2, PHACTR2, AKAP5, TTC28, NEK9, LOC100131347, SNORD88C, WWC1, PDZD2, ZBTB40, MIR4737, SEMA6A, TBC1D32, YY1, KANSL1, FAM133B, MRPS15, FAM131A, USP25,
CLK2, GCHFR, SMARCE1, PPM1A, PCGF3, RIT1, NAA25, PLCG2, KRTCAP2, SYT2, BTBD7, SCCPDH, TMED2, N4BP2, ERMARD, UNC79, FAM184B, SETD5, COIL, SREK1IP1, ZMAT2, RUSC1-AS1, ILF2, LRRIQ3, DCP2,
SBSPON, NADK, TMEM183A, SNAI3, TMEM170A, RUNDC1, ZNF236, ECI1, GNPAT, PRPF39, TTC28-AS1, PDE8B, FRS2, FAM169A, BAZ2B, GCNT7, SETDB1, RFC1, ERG28, LOC100128288, FRY, ERMAP, OIP5-AS1, PPP2R2D, PAPOLA,
SLC26A1, NPEPL1, HYCC2, DYNLT4, SREK1, ATP11A, ZNF22-AS1, GEMIN2, FARP1, KATNBL1, SIRT3, WEE2-AS1, MIR3176, SMPD3, PITX1, CLGN, LOC100129216, AGBL3, HMGCS1, RNF10, CXADR, LUC7L3, ANAPC7, PKLR, JTB,
OBSCN, CDH4, AARS1, ZNF146, TSPAN12, HSBP1L1, PTBP3, SDE2, TP53TG1, CNOT2, COG2, LRIG2, POLG2, MSMO1, ISOC1, LRRC8B, ARNT, PKN3, STARD4, CCNT2, ZFP1, EEF1AKMT2, MIR17HG, CYP2R1, SIAH1,
RAG1, CAMKK2, WHAMMP3, PPP4R3A, KDM3B, SLC39A8, NUFIP2, WTAP, KANSL2, MRPL55, CDC42SE2, C5orf15, HARS2, ZRANB1, FBXW7, ATXN1L, ZCCHC10, MRFAP1L1, DYNLT2, CYP51A1, SLC9A3-OT1, KCTD12, MNMIP1, LOC100507291, DCTN2,
MDM2, ANKRD46, ZMYM6, ODR4, TRA2A, CDC23, HNRNPA0, CCZ1B, LINC00539, OTUD3, MIR3610, SLC22A23, ZBTB39, CDKN1B, ANKAR, BDNF-AS, VASH2, LRRC40, SVBP, ADAR, TMOD4, SEC11C, RAB3IP, CENPV, TLK2,
ZNF581, PMS2P2, SEMA4D, MST1P2, LOC100507577, SLC71A1, C1orf50, MT-TG, MED13, TEX14, CACUL1, YOD1, IPO9, CELSR1, DDX52, ZCCHC8, RELCH, COX19, MSL1, SUDS3, OCLN, SMG1P7, NRARP, ANKHD1-EIF4EBP3, IST1,
SPHAR, SGK2, NPEPPS, MED28, MAPKAPK5, ACAT2, SLC25A16, SLC35B1, ABCC6, ANKHD1, VHL, LOC100129518, INSIG1, RAB5B, TMEM266, RAB4A, EIF4E3, CEBPG, PLA2G12A, HP1BP3, ARID4B, ISCU, BDP1, NSL1, MT-TS2,
PHLDA3, NUP210, CCNC, ARMH1, EXO5, MPZL1, GATC, MAPK8, PIK3AP1, SH3BGRL2, TAF11, TOP6BL, PHAF1, CAND1, KCNQ4, LOC400590, CCT6A3P, TMCO6, HMGCR, ZNF117, MIR590, RC3H1, DDX42, APRG1, LOC100133331,
EPB41L4A, BICDL3P, COQ5, FBXO34, FGFR1OP2, BTBD8, LBR, XKR8, SORL1, UBE2K, BIK, PDE4C, CDK11A, ERCC8, MTF2, LEAP2, TXNL1, CGRRF1, SLC15A2, PTPN13, PITHD1, ANKLE2, TBX21, TADA1, NOL11,
PSKH1, GNRHR2, MIR3153, TUG1, HECW2, NR2C1, IFI27, ZNF607, NVL, LINC00652, ABCB10, TCHP, MEAF6, ATXN7L3B, FAM149B1, ZNF239, KLHL12, IDUA, TUBD1, E4F1, STAG3L3, GRID2IP, FGD5, UROS, LCOR,
PRCC, SLC35A3, DNAAF10, ACTR10, NBPF3, RFX2, KPNA5, LOC441124, SPAG16, CAPZA1, NEMF, FLJ38717, RLF, SMCO4, C12orf43, CCDC47, CEP290, LOC100506730, TAB2, CDCP2, NSUN5P1, USP45, TSACC, CFAP206, EBF4,
CNIH1, SNX13, LOC100507487, CTDSPL2, PEX11B, ACVR1C, LOC100128164, SRSF11, KLHL31, ADNP2, RNF115, SNORD18A, PPP1R15B, C1orf35, GXYLT1, SHISAL2B, SAMD14, ADAM1A, KMT5A, RBBP4, TBCA, DAZAP2, LOC399815, TDG, CAMLG,
XPR1, YY1AP1, RBM8A, EID3, EPB41L4A-AS1, ZNF22, BLOC1S2, COX11, TBC1D3, LOC732360, BMAL2, CYP51A1-AS1, LRRC75A, LMAN1, MBIP, ZNF770, FDPS, UBE3A, C15orf62, WDR11, ZNF713, INTS6L, AKR1A1, LRRC8C, PIWIL4,
R3HDM2, TSPAN10, SCARNA15, TRAF4, AMHR2, ZNF852, ZMYM4, TXNL4A, PWWP2B, FAAH, SNRPF, RNF146, PANK3, FLAD1, GLTP, SRP9, DDIT3, MALAT1, CKMT2, SETD2, PDCD5, NFYB, CEP43, WDR59, LOC100506548,
FGFR1, CISD2, NUCKS1, CDK10, TMEM41B, SNORD15A, APH1A, IRF2BP2, IP6K2, MPC2, NRG4, NSA2, ZBTB8A, SAXO6, GOLGA6L5P, ZNF189, OSCAR, CCDC12, DISP2, TAS2R5, NUP133, MTMR3, RTRAF, EIF4H, MRNIP,
LOC100505951, ENSA, VEZT, HMGN1, PMS2P9, RGS5, MAN1A1, ZDHHC3, BEGAIN, SNX31, DEDD, KDM1A, NLK, POGK, STARD4-AS1, IQUB, PEAR1, CD46, USP42, FAM220A, MAPT, ERICH6, AP1G1, OCIAD1, FOXK2,
GNA13, UTP14C, IL17RB, P4HTM, CUTC, FGD5-AS1, SYNE4, HAP1, LOC284600, BEND3, CPE, MIR641, MPP7, PDZK1, NFATC3, MIRLET7D, KMT2E, TET2, CWC27, CCAR1, ZNF767P, TMCC1, SINHCAF, CCNL2, LOC100506486,
DCUN1D2, MTRFR, MT-TL2, YTHDC1, PBX1, RHOV, CCNJ, GNAI1, RCC2, SCAF11, MBP, ZDHHC17, PKIB, KRAS, ZBTB2, TADA2B, ATXN3, LOC100507053, NANOS1, SMARCA5, STT3B, USP21, ZNF786, RND1, ME1,
ZNF507, ZNF652, RTF1, PTBP2, PRUNE1, PRODH, PPP2CA, H3-3A, PNISR, CREB1, NDFIP1, MIR1914, LINC03040, PEX19, ABCA11P, NRDC, GOLM2, DENR, SEMA3F, ZNF19, CTCF, PGD, RPRD1A, SLC39A10, EAF1,
PARD6G-AS1, UBE2E2, FOXP1, PIGL, USP37, PHF12, MMD, ZNF669, SMG7, SNRNP48, SCOC-AS1, RBFA, GPX2, SNORD77, CYB5R5, SNORA13, SELENOF, PNN, LTAP1, ACE, TSEN2, PI4KAP1, RDH11, ZNF839, SLC25A41,
LCA5, TMEM120B, KAZN, PDIK1L, PDE7A, CEP350, ZC3H11A, SUSD5, PSMD13, MAST4, PPIEL, EPRS1, MED13L, GTF2I, ZSCAN32, RPSA2, YEATS4, RAP1B, PALM, GADD45A, FECH, HNRNPA1, LRRC61, SPRTN, ANAPC4,
WDR89, MVK, PRRC2C, GPX3, LOC145837, GSE1, CENPC, STX18, ARHGAP27P1, H3P6, LOC100506071, VKORC1L1, PPP3CB, SLC4A8, FLJ45513, MVD, SNHG12, ACKR2, WDR41, DYRK2, SEMA4G, BCL2L2-PABPN1, ANP32E, DNA2, IVNS1ABP,
SETD3, STRIP1, ZBTB41, DNASE1, ZNF445, TMEM50A, AP4S1, MYEF2, MAK, TSKU, CAND2, DUSP12, DDI2, ZNF624, PTGR2, FLVCR1, RPAP2, SMAD9, PABPN1, ZCRB1, TRERF1, FUBP1, NDUFA3, LOC100506314, EZH1,
MMAB, HNRNPU, MAP3K8, IFT27, AGAP5, SLC39A5, BPTF, CHD1L, HSD17B8, ZNF678, CEP89, NFIA, APTR, PDS5A, IFNGR1, FAM204A, ZNF664, PHTF2, GALNT1, JARID2, LOC100505620, ZNF721, LOC100131564, LSM6, ABHD18,
LOC440434, DRP2, IDI2-AS1, FNDC5, AARSD1, LOC100506379, PUM1, PGP, INO80, LOC100507217, CHCHD1, DICER1, BTF3L4, NOP14, GSDMB, EIF3CL, ZNF107, RUSC1, TBX1, PXMP2, CCDC59, ENOPH1, PELI2, BUD23, N4BP3,
RHOF, DTX4, SLC25A39, ACVR1B, RCOR3, ALG5, FCGBP, SRSF9, LRRC75B, NAE1, MYC, SLC3A2, ARSG, WNK2, ZNF10, MTA1, CELF1, FGFR4, CALML4, NRAS, SLC25A40, COX20, AIG1, MFSD8, ADCY5,
C1orf53, MORC2-AS1, MRPS35, DALRD3, HPD, DCAF5, NEMP1, ALS2CL, PDCD2L, NKTR, KRR1, GAS6-AS1, CDC73, THUMPD2, ZBTB25, METTL6, PLXNC1, GEMIN7, ZNF837, ZNF567, HMGB1, USP15, DAPK1, NAA16, CYBA,
ARL5A
